establishment or maintenance of apical/basal cell polarity
Drosophila melanogaster, Gene Ontology annotations

Any cellular process that results in the specification, formation or maintenance polarization of a cell's architecture along its apical/basal axis so that the apical and basal regions of the cell have different membrane, extracellular matrix and sub-membrane cellular components.

Identifier: GO:0035088
Parent terms: is a establishment or maintenance of bipolar cell polarity
Child terms with annotated genes: establishment of apical/basal cell polarity (8); maintenance of apical/basal cell polarity (12); establishment or maintenance of epithelial cell apical/basal polarity (29)
Aspect: biological process
Evidence codes: IMP mutant phenotype; TAS traceable author statement

Genes annotated directly (10):
- crb (crumbs): involved in, IMP PMID:16258546
- Dg (Dystroglycan): involved in, IMP PMID:16908845
- Egfr (Epidermal growth factor receptor): involved in, IMP PMID:16908845
- Moe (Moesin): involved in, TAS PMID:15183186
- Patj (patj): involved in, IMP PMID:22791898
- Rab5 (Rab5): involved in, IMP PMID:16258546
- Ras85D (Ras oncogene at 85D): involved in, IMP PMID:16908845
- scrib (scribble): involved in, IMP PMID:15611336
- Syx7 (Syntaxin 7): involved in, IMP PMID:16258546
- yrt (yurt): involved in, IMP PMID:16950127

Further genes annotated to more specific terms (25):
alc, AMPKalpha, aPKC, baz, Cont, Csk, DCTN1-p150, Dhc64C, dlg1, Exo84, gkt, par-6, pnt, Rho1, rib, Rok, scaf, sdt, Shark, sqh, Tbcb, trol, TSG101, Vps25, Vps4
